Set: DG(22:4(7Z,10Z,13Z,16Z)/22:5(4Z,7Z,10Z,13Z,16Z)/0:0)
Species: Homo sapiens
Database: Harmonizome dataset HMDB Metabolites of Enzymes
Link: http://www.hmdb.ca/metabolites/HMDB07699
Set type: metabolite
Association: protein-metabolite associations by manual literature curation
Measurement: association by literature curation

Genes (120):
AGK AKAP13 ARAF ARHGAP29 ARHGAP45 ARHGEF2 ARHGEF28 AWAT1 AWAT2 BRAF CDC42BPA CDC42BPB CDC42BPG CDIPT CDS1 CDS2 CEL CHN1 CHN2 CHPT1 CIT DAGLA DAGLB DEF8 DGAT1
DGAT2 DGAT2L6 DGKA DGKB DGKD DGKE DGKG DGKH DGKI DGKK DGKQ DGKZ GAL3ST1 GMIP KSR1 KSR2 LIPC LIPE LIPF LIPG LPL MOGAT1 MOGAT2 MOGAT3 MYO9A
MYO9B PCYT1A PDZD8 PGS1 PITPNM1 PLCB1 PLCB2 PLCB3 PLCB4 PLCD1 PLCD3 PLCD4 PLCE1 PLCG1 PLCG2 PLCH1 PLCH2 PLCZ1 PLEKHM1 PLEKHM1P1 PLEKHM3 PLPP1 PLPP2 PLPP3 PNLIP
PNLIPRP1 PNLIPRP2 PNLIPRP3 PNPLA2 PNPLA3 PNPLA4 PRKCA PRKCB PRKCD PRKCE PRKCG PRKCH PRKCI PRKCQ PRKCZ PRKD1 PRKD2 PRKD3 RACGAP1 RAF1 RAPGEF2 RASGRP1 RASGRP2 RASGRP3 RASGRP4
RASSF1 RASSF5 ROCK1 ROCK2 SGMS1 SGMS2 SNTG1 STAC STAC2 STAC3 TNS2 TRPC3 TRPC6 TRPC7 UNC13A UNC13B UNC13C VAV1 VAV2 VAV3
